Relations of Homo sapiens FAM210A in curated interaction databases, through Pathway Commons

FAM210A interacts with APEX1 (BioGRID) [PMID 28986522]; ASIC4 (BioGRID) [PMID 33961781]; ATAD3A (IntAct) [PMID 22453275]; BABAM1 (IntAct/BioGRID) [PMID 19615732]; BRICD5 (BioGRID) [PMID 33961781]; CD300C (IntAct/BioGRID) [PMID 26186194, 28514442, 33961781]; CD63 (BioGRID) [PMID 33961781]; CFTR (IntAct) [PMID 26618866]; COPA (BioGRID) [PMID 26472760]; COPB2 (BioGRID) [PMID 26472760]; COPE (BioGRID) [PMID 26472760]; DNAJA2 (BioGRID) [PMID 26472760]; EIF2B5 (BioGRID) [PMID 33961781]; ESR2 (BioGRID) [PMID 29509190]; GPR182 (BioGRID) [PMID 33961781]; HCST (BioGRID) [PMID 33961781]; HLA-DPA1 (BioGRID) [PMID 26186194]; HLA-DRA (BioGRID) [PMID 33961781]; IFT52 (IntAct/BioGRID) [PMID 27173435]; LCN6 (BioGRID) [PMID 33961781]; LDHB (BioGRID) [PMID 26472760]; MGARP (BioGRID) [PMID 33961781]; MYL6 (BioGRID) [PMID 26472760]; NAAA (BioGRID) [PMID 33961781]; NPTN (BioGRID) [PMID 33961781].
FAM210A interacts with NXF1 (BioGRID) [PMID 22658674]; RAMP3 (BioGRID) [PMID 33961781]; RCN2 (BioGRID) [PMID 26472760]; SHMT2 (BioGRID) [PMID 22658674]; SLC1A1 (BioGRID) [PMID 33961781]; STK32C (IntAct/BioGRID) [PMID 32707033].